IGHV3-33 (Homo sapiens): relations recorded in curated interaction databases

IGHV3-33 interacts with IGLC1 (IntAct) [PMID 2713105].